hyaluronan catabolic process
Bos taurus, Gene Ontology annotations

The chemical reactions and pathways resulting in the breakdown of hyaluronan, the naturally occurring anionic form of hyaluronic acid. Hyaluronan is a type of non-sulfated glycosaminoglycan composed of the repeating disaccharide unit beta(1,4)-D-glucuronic acid-beta(1,3)-N-acetyl-D-glucosamine.

Identifier: GO:0030214
Synonyms: hyaluronan breakdown; hyaluronan catabolism; hyaluronan degradation
Parent terms: is a glycosaminoglycan catabolic process; is a hyaluronan metabolic process
Aspect: biological process
Evidence codes: IBA biological aspect of ancestor; IDA direct assay; IEA electronic annotation; ISS sequence or structural similarity

Genes annotated directly (4):
- HYAL1 (hyaluronidase 1): involved in, IBA; IEA; ISS
- HYAL2 (hyaluronidase 2): involved in, ISS; IBA
- LOC509761 (hyaluronidase PH-20): involved in, IDA PMID:11296287; IBA
- TGFB1 (transforming growth factor beta 1): involved in, IEA; ISS

Genes annotated directly: involved in, IEA (10):
CD44 CEMIP2 FGF2 GUSB HEXA HMMR HYAL3 LYVE1 SLC9A1 STAB2

Genes annotated directly: involved in, IBA (4):
- E1BBU8
- HYAL4 (hyaluronidase 4)
- LOC101904377 (beta-glucuronidase-like)
- SPAM1 (sperm adhesion molecule 1)
